Organism: Mus musculus
Source: CellMarker 2.0
Tissue: Kidney
Condition: normal

Marker genes (1):
- beta III-tubulin: experiment (PMID 24586819)

Cell type: Neuron, Kidney
Cell Ontology: CL:0000540
Papers: Generation and characterisation of Friedreich ataxia YG8R mouse fibroblast and neural stem cell models. PloS one 2014 (PMID 24586819)
